# positive regulation of T-helper 17 type immune response

Organism: Gallus gallus
Source: Gene Ontology annotations
Aspect: biological process
Evidence codes: IEA electronic annotation

Any process that activates or increases the frequency, rate or extent of T-helper 17 type immune response.

Genes annotated directly (3):
- ARID5A (AT rich interactive domain 5A (MRF1-like)): involved in, IEA
- CARD9 (caspase recruitment domain family member 9): involved in, IEA
- PRKCQ (protein kinase C theta): involved in, IEA

Further genes annotated to more specific terms (5):
BRD2, EP300, NFKBIZ, OPA1, PCASP1

Identifier: GO:2000318
Synonyms: positive regulation of Th17 immune response
Parent terms: is a positive regulation of adaptive immune response based on somatic recombination of immune receptors built from immunoglobulin superfamily domains; is a regulation of T-helper 17 type immune response
Regulates: positively regulates T-helper 17 type immune response
Child terms with annotated genes: positive regulation of T-helper 17 cell differentiation (5)
